# regulation of telomere maintenance

Organism: Homo sapiens
Source: miEAA, miRPathDB GO Biological process mature

microRNAs (14):
- hsa-miR-6070
- hsa-miR-378a-3p
- hsa-miR-572
- hsa-miR-4747-3p
- hsa-miR-331-3p
- hsa-miR-100-5p
- hsa-miR-615-3p
- hsa-miR-30a-5p
- hsa-miR-186-5p
- hsa-miR-625-3p
- hsa-miR-451a
- hsa-miR-34a-3p
- hsa-miR-221-3p
- hsa-miR-34a-5p
